Kinase: IRAK4 (interleukin 1 receptor associated kinase 4)
Species: Homo sapiens
Database: PTMsigDB
Category: kinase substrate sites curated by PhosphoSitePlus

Substrates and sites (4):
- IRAK1 (interleukin 1 receptor associated kinase 1): S376; T387
- IRAK4 (interleukin 1 receptor associated kinase 4): T345; T209; S8; S346; T342; T352; T208; T6; S151; S152; S114; S150
- NCF1 (neutrophil cytosolic factor 1): S348; T356; S320; S370; S288; T153; S345; T133; T138; S359
- PELI1 (pellino E3 ubiquitin protein ligase 1): T80; T288; T127; S82; S70; S78; T86; S293; S76
